GO term: myosin II filament disassembly
Species: Canis lupus familiaris
Database: Gene Ontology annotations
Description: The disassembly of a bipolar filament composed of myosin II molecules.
Identifier: GO:0031037
Parent terms: is a myosin filament disassembly; is a myosin II filament organization
Aspect: biological process
Evidence codes: IEA electronic annotation

Genes annotated directly (1):
- EEF2K (eukaryotic elongation factor 2 kinase): involved in, IEA
